# biological_process

Organism: Caenorhabditis elegans
Source: Gene Ontology annotations
Aspect: biological process
Further genes annotated only to more specific terms: 9554
Evidence codes: ND no data

A biological process is the execution of a genetically-encoded biological module or program. It consists of all the steps required to achieve the specific biological objective of the module. A biological process is accomplished by a particular set of molecular functions carried out by specific gene products (or macromolecular complexes), often in a highly regulated manner and in a particular temporal sequence.

Genes annotated directly: involved in, ND (31):
B0024.3, B0361.4, B0393.5, C02F12.5, C10A4.3, C50C3.5, clec-160, clec-180, col-145, dpy-20, era-1, F21H7.12, F54C8.6, F54H12.5, gst-2, gst-3, gst-8, K01A12.2, M01A8.1, M106.2, mask-1, nhr-5, scl-5, semi-1, srf-2,
T28A11.16, tsct-1, W10G11.1, ZK1320.7, ZK177.1, ZK353.4

Identifier: GO:0008150
Synonyms: biological process; physiological process
Child terms with annotated genes: immune system process (372); cellular process (8170); viral process (1); reproductive process (715); multicellular organismal process (2079); developmental process (1629); growth (58); locomotion (175); homeostatic process (248); pigmentation (3); biological process involved in interspecies interaction between organisms (504); rhythmic process (10); response to stimulus (2964); localization (2032); biological process involved in intraspecies interaction between organisms (3); biological regulation (4483); detoxification (61)
